Organism: Gallus gallus
Source: Gene Ontology annotations
Aspect: molecular function
Evidence codes: IEA electronic annotation

Genes annotated directly (1):
- PRKAG2 (protein kinase AMP-activated non-catalytic subunit gamma 2): enables, IEA

GO term: phosphorylase kinase regulator activity
Modulation of the activity of the enzyme phosphorylase kinase.
Identifier: GO:0008607
Parent terms: is a protein kinase regulator activity
